Organism: Rattus norvegicus
Source: Gene Ontology annotations
Aspect: biological process
Evidence codes: IBA biological aspect of ancestor; IEA electronic annotation; ISO sequence orthology

Genes annotated directly (9):
- Abl1 (ABL proto-oncogene 1, non-receptor tyrosine kinase): acts upstream of or within, ISO | involved in, IEA
- Lrp1 (LDL receptor related protein 1): acts upstream of, ISO
- Reck (reversion-inducing-cysteine-rich protein with kazal motifs): involved in, IEA; ISO
- Zfp469 (zinc finger protein 469): involved in, ISO
- Prdm5 (PR/SET domain 5): involved in, ISO
- Mir21 (microRNA 21): acts upstream of, ISO
- Abl2 (ABL proto-oncogene 2, non-receptor tyrosine kinase): acts upstream of or within, ISO | involved in, IEA
- Angptl7 (angiopoietin like 7): involved in, IBA; IEA; ISO
- Axin2 (axin 2): involved in, ISO

Genes annotated directly: acts upstream of or within, ISO (5):
Itgb3 Lemd3 Slc2a10 Tcf15 Tgfb2

Further genes annotated to more specific terms (65):
- Adtrp (androgen-dependent TFPI-regulating protein)
- Aebp1 (AE binding protein 1)
- Agt (angiotensinogen)
- Antxr1 (ANTXR cell adhesion molecule 1)
- Bmp2 (bone morphogenetic protein 2)
- Carmil2 (capping protein regulator and myosin 1 linker 2)
- Cflar (CASP8 and FADD-like apoptosis regulator)
- Chadl (chondroadherin-like)
- Clasp1 (cytoplasmic linker associated protein 1)
- Clasp2 (cytoplasmic linker associated protein 2)
- Col6a1 (collagen type VI alpha 1 chain)
- Colgalt1 (collagen beta(1-O)galactosyltransferase 1)
- Cpb2 (carboxypeptidase B2)
- Cst3 (cystatin C)
- Cttn (cortactin)
- Cyp2j4 (cytochrome P450, family 2, subfamily j, polypeptide 4)
- Ddr1 (discoidin domain receptor tyrosine kinase 1)
- Ddr2 (discoidin domain receptor tyrosine kinase 2)
- Dpp4 (dipeptidylpeptidase 4)
- Efemp2
- Emilin1 (elastin microfibril interfacer 1)
- Ets1 (ETS proto-oncogene 1, transcription factor)
- Fap (fibroblast activation protein, alpha)
- Fgfr4 (fibroblast growth factor receptor 4)
- Fscn1 (fascin actin-bundling protein 1)
- Gdpd2 (glycerophosphodiester phosphodiesterase domain containing 2)
- Has2 (hyaluronan synthase 2)
- Ier3ip1 (immediate early response 3 interacting protein 1)
- Il6 (interleukin 6)
- Mad2l2 (mitotic arrest deficient 2 like 2)
- Meltf (melanotransferrin)
- Mir145 (microRNA 145)
- Mir18a (microRNA 18a)
- Mir19a (microRNA 19a)
- Mir19b1 (microRNA 19b-1)
- Mir19b2 (microRNA 19b-2)
- Mir27b (microRNA 27b)
- Mir9-1 (microRNA 9-1)
- Mir9-2 (microRNA 9-2)
- Mir9-3 (microRNA 9-3)
- Mir92a1 (microRNA 92a-1)
- Mir92a2 (microRNA 92a-2)
- Mir98 (microRNA 98)
- Ndrg4 (NDRG family member 4)
- Notch1 (notch receptor 1)
- Pdpn (podoplanin)
- Plau (plasminogen activator, urokinase)
- Plaur (plasminogen activator, urokinase receptor)
- Popdc1 (popeye domain cAMP effector 1)
- Pparg (peroxisome proliferator-activated receptor gamma)
- Rb1 (RB transcriptional corepressor 1)
- Rgcc (regulator of cell cycle)
- Ric1 (RIC1 partner of RAB6A GEF complex)
- Smad3 (SMAD family member 3)
- Smad4 (SMAD family member 4)
- Sox9 (SRY-box transcription factor 9)
- Stat3 (signal transducer and activator of transcription 3)
- Tgfb1 (transforming growth factor, beta 1)
- Tgfbr1 (transforming growth factor, beta receptor 1)
- Tgfbr3 (transforming growth factor beta receptor 3)
- Tie1 (tyrosine kinase with immunoglobulin-like and EGF-like domains 1)
- Timp3 (TIMP metallopeptidase inhibitor 3)
- Tnfrsf1a (TNF receptor superfamily member 1A)
- Tnfrsf1b (TNF receptor superfamily member 1B)
- Tnxb (tenascin XB)

GO term: regulation of extracellular matrix organization
Any process that modulates the frequency, rate or extent of extracellular matrix organization.
Identifier: GO:1903053
Synonyms: regulation of extracellular matrix organisation
Parent terms: is a regulation of cellular component organization
Regulates: regulates extracellular matrix organization
Child terms with annotated genes: regulation of extracellular matrix constituent secretion (10); regulation of extracellular matrix disassembly (25); regulation of extracellular matrix assembly (27); negative regulation of extracellular matrix organization (27); positive regulation of extracellular matrix organization (35); regulation of collagen fibril organization (8)
